Organism: Rattus norvegicus
Source: Gene Ontology annotations
Aspect: biological process
Evidence codes: IBA biological aspect of ancestor; IEA electronic annotation; ISO sequence orthology; ISS sequence or structural similarity

Genes annotated directly (9):
- Apln (apelin): involved in, IEA
- Gpc1 (glypican 1): involved in, ISS; IBA; ISO
- Shisa2 (shisa family member 2): acts upstream of or within, ISO | involved in, IBA
- Spry1 (sprouty RTK signaling antagonist 1): acts upstream of or within, ISO | involved in, IBA; IEA; ISO
- Spry3 (sprouty RTK signaling antagonist 3): involved in, IBA
- Spry4 (sprouty RTK signaling antagonist 4): involved in, IBA
- Sulf1 (sulfatase 1): involved in, ISS; IBA; ISO
- Sulf2 (sulfatase 2): involved in, IBA; IEA; ISO
- Thbs1 (thrombospondin 1): involved in, IEA; ISO

Genes annotated directly: acts upstream of or within, ISO (6):
Tcf7l2 Wnt5a Ngfr Spry2 Prdm14 Wnt4

Genes annotated directly: involved in, ISO (8):
Mir1a-1, Mir322-2, Mir503-2, Mir322, Creb3l1, Mir1, Mir16-2, Mir503

GO term: negative regulation of fibroblast growth factor receptor signaling pathway
Any process that stops, prevents, or reduces the frequency, rate or extent of fibroblast growth factor receptor signaling pathway activity.
Identifier: GO:0040037
Synonyms: down regulation of fibroblast growth factor receptor signaling pathway; down-regulation of fibroblast growth factor receptor signaling pathway; downregulation of fibroblast growth factor receptor signaling pathway; negative regulation of FGF receptor signaling pathway; negative regulation of FGF receptor signalling pathway; negative regulation of FGFR signaling pathway
Parent terms: is a negative regulation of signal transduction; is a regulation of fibroblast growth factor receptor signaling pathway; is a negative regulation of cellular response to growth factor stimulus
Regulates: negatively regulates fibroblast growth factor receptor signaling pathway
